developmental and epileptic encephalopathy 114
Drosophila melanogaster, Alliance of Genome Resources disease annotations

A developmental and epileptic encephalopathy that is characterized by moderately to severely impaired intellectual development, onset of epilepsy within the first 18 months of life, and a choreiform, dystonic, or dyskinetic movement disorder and that has material basis in heterozygous mutation in the SLC32A1 gene on chromosome 20q11.

Identifier: DOID:0051086
Synonyms: DEE114
Parent terms: is a autosomal dominant disease; is a developmental and epileptic encephalopathy
Evidence codes: IEA electronic annotation

Associated genes (1):
- VGAT (Vesicular GABA Transporter): implicated via orthology, IEA based on SLC32A1 (Hsa)
